Disease: glycogen storage disease XIII
Species: Homo sapiens
Database: Rat Genome Database disease ontology annotations
Description: A glycogen storage disease that has material basis in homozygous or compound heterozygous mutation in the ENO3 gene, which encodes beta-enolase, on chromosome 17p13.
Identifier: DOID:0061288
Synonyms: ENO3-RELATED CONDITION; Enolase 3 Deficiency; Enolase-Beta Deficiency; GLYCOGEN STORAGE DISEASE DUE TO MUSCLE BETA-ENOLASE DEFICIENCY; GSD13; GSD XIII
Parent terms: is a autosomal recessive disease; is a glycogen storage disease
Evidence codes: EXP inferred from experiment; IAGP association of genotype and phenotype

Genes annotated directly (1):
- ENO3 (enolase 3): EXP from CTD; IAGP from ClinVar; IAGP from OMIM; 3 more
